Organism: Homo sapiens
Source: DSigDB
Evidence: PubChem bioassay activity

Targets (11):
- MPI (mannose phosphate isomerase)
- KCNJ1 (potassium inwardly rectifying channel subfamily J member 1)
- PLK1 (polo like kinase 1): Potency 21.1923 uM
- KCNH2 (potassium voltage-gated channel subfamily H member 2)
- EHMT2 (euchromatic histone lysine methyltransferase 2): Potency 1.4125 uM
- BAZ2B (bromodomain adjacent to zinc finger domain 2B): Potency 39.8107 uM
- KCNQ1 (potassium voltage-gated channel subfamily Q member 1)
- SLC12A5 (solute carrier family 12 member 5)
- HTR5A (5-hydroxytryptamine receptor 5A)
- PRMT1 (protein arginine methyltransferase 1)
- ALDH1A1 (aldehyde dehydrogenase 1 family member A1): Potency 3.5481 uM

Compound: 2-Mercapto-4-phenylthiazole
